# Itsn2

Organism: Mus musculus
Source: miEAA, NPInter mature

microRNAs (15):
mmu-miR-15a-3p mmu-miR-532-3p mmu-miR-466i-3p mmu-miR-103-3p mmu-miR-195a-5p mmu-miR-107-3p mmu-miR-322-3p mmu-miR-15b-3p mmu-miR-669m-3p mmu-miR-293-3p mmu-miR-497a-5p mmu-miR-673-3p mmu-miR-1907 mmu-miR-16-1-3p mmu-miR-467b-3p
